Organism: Mus musculus
Source: Gene Ontology annotations
Aspect: biological process
Evidence codes: IEA electronic annotation; ISO sequence orthology

Genes annotated directly (1):
- Trpa1 (transient receptor potential cation channel, subfamily A, member 1): involved in, ISO; IEA

Further genes annotated to more specific terms (6):
Clcn2 Ptafr Slc26a4 Slc26a6 Slc26a9 Tcaf1

GO term: positive regulation of monoatomic anion transport
Any process that activates or increases the frequency, rate or extent of anion transport.
Identifier: GO:1903793
Synonyms: up regulation of anion transport; up-regulation of anion transport; upregulation of anion transport
Parent terms: is a positive regulation of monoatomic ion transport; is a regulation of monoatomic anion transport
Regulates: positively regulates monoatomic anion transport
Child terms with annotated genes: positive regulation of anion transmembrane transport (6)
